ZNF33A (zinc finger protein 33A)
Homo sapiens, ChEA3 tissue library, endocrine glands

Content: genes co-expressed with the factor in samples of this tissue

Co-expressed genes (300):
PIK3CB, PBX1, LRBA, NCOR1, RBL2, MINDY1, GOLGB1, MTR, PATJ, THADA, BLTP1, CHD6, GSAP, SCAF11, DOCK1, RP11-317B17.4, UTRN, SH3BGRL2, SMARCA2, MYO5C, CPLANE1, LRIG3, ZNF737, MTMR10, MAGI1,
PURA, SACM1L, ZFP62, NSD1, AC026348.1, ZBTB37, GTF2I, CTNND1, ATP8A1, FOCAD, ZNF84, WDR11, ENPP7P10, GRHL2, RALGAPA2, TJP1, RANBP2, CCSER1, DMXL1, FARP1, RP11-342L8.2, PRMT9, PHKB, HMGN2P28, ALPK1,
CFLAR, TOP2B, RP11-848G14.5, MED28P3, TRAK1, PUS7L, TAF1, ARHGEF12, ZNF676, ITSN2, PTPN13, AFDN, RP11-403I13.10, POLI, AFF1, VPS13C, CTD-2553L13.7, OCLN, MBOAT1, NMNAT1P1, APOL4, RP11-162G10.1, PCM1, NR3C2, SPTLC3,
AC124312.1, TRANK1, C2CD5, TASOR, MACF1, AOPEP, DNM1P47, MARF1, TBC1D5, MKRN5P, AC104058.1, AC009237.8, MAP3K1, TTC34, ANKRD36, SLIT3, ITPR1, CAPS2, HLA-DPB2, FBXO25, HYDIN, DDX17, PTPN21, FLNB, SETX,
PPIP5K2, SYNE2, CDH1, DOCK3, HUWE1, EFHC1, VPS36, NTRK2, SORT1, NEBL, PCDHGB3, EIF4B, ARID1B, SPECC1L, NDUFB4P6, KATNIP, SPTAN1, LRRC37A4P, ZNF727, ZDHHC21, VPS13D, TRAPPC9, LRP2, KIAA1671, RABGAP1L,
ATP8B1, YLPM1, RAB11FIP1P1, PRKCQ, ZDHHC2, MYO5B, DCAF8, KAT6B, RP11-73E6.2, ERVW-1, ATP13A4, SPG11, SLC2A3P2, XPC, BCL2, KIAA0825, HDAC1P2, SH3YL1, SORL1, CCDC91, PCYOX1, DDX10P1, RP1-3E10.2, CMTM4, AC107081.1,
FAN1, TPP2, ERCC6, ATP9A, DICER1, ZNF471, CDCA4P1, CCDC148, ATRX, SHPRH, ZNF33B, ZFYVE9, UNC5C, MYCBP2, NT5C2, NPHP3, SECISBP2, RP13-36G14.3, RP11-220I1.4, PHF3, GAPDHP39, TM9SF2, TRIM2, SPATA6, MYO9A,
EPB41L5, NDUFA3P2, STK33, TRIM4, AKAP11, N4BP2, PJA2, RBP2, RP11-124L9.2, CLN5, MON2, ZNF354B, RGPD6, HERC2, NFXL1, PHB1P6, ATP9B, ACADL, FYCO1, CLIP4, SATB1, RP3-388M5.8, WWOX, KDM4C, INTU,
GLG1, LONP2, CHD7, CIAPIN1P, DENND11, NKTR, ITGA9, GIT2, ZNF626, SOS1, SPATA13, HYDIN2, IDE, TTC3, FHDC1, ELAPOR2, KLHL9, PARP8, RP11-114N19.5, RP11-98J23.1, ZNF704, FBXO15, CROT, PBRM1, ZNF334,
RAD50, TMTC2, ZNF91, RP4-631H13.6, KDM4B, ZNF678, WDR7, RNF38, ZNF248, EIF4E3, RNF144B, ALG11, MPDZ, ZDBF2, BPTF, FCRL5, PTPRM, DUXB, ZMYND11, OR2A7, RP11-655B23.1, COL4A5, VSIG10, DSP, FANCC,
ADGB, CUBN, MLLT10, ADGRL2, HIPK3, RP11-320P11.1, RP11-6J24.3, CLDN20, GPRASP1, RP11-477L16.2, ZNF772, ATP1B1P1, FGFR2, ARHGEF5, DYNC2I1, IKZF2, NAPEPLD, VEZT, MCTP2, RNASEL, NUMA1, AC131263.1, CEP128, FRAS1, TARBP1,
CCDC7, IMMP2L, CARF, NHLRC3, UBA5, CCDC187, TSHR, AC003989.3, ACTR8, SUMF1, KRTAP5-11, NIPAL3, PARD3B, CRYBG3, IRS4, RPL12P20, TRMT9B, MAOA, LRP6, TIGD1, EXOC4, PTPRG, HSD17B4, ARHGEF34P, DUSP22
